Organism: Gallus gallus
Source: Gene Ontology annotations
Aspect: biological process
Evidence codes: IEA electronic annotation

Genes annotated directly: involved in, IEA (4):
HSF1 A0A8V0XAB0 MAPK13 ZC3H12A

GO term: cellular response to sodium arsenite
Any process that results in a change in state or activity of a cell (in terms of movement, secretion, enzyme production, gene expression, etc.) as a result of a sodium arsenite stimulus.
Identifier: GO:1903936
Parent terms: is a cellular response to arsenic-containing substance; is a cellular response to salt; is a response to sodium arsenite
